Organism: Homo sapiens
Source: Human Phenotype Ontology gene annotations

Genes with this phenotype in their diseases (9):
- ABCB6 (ATP binding cassette subfamily B member 6 (LAN blood group)): Dyschromatosis universalis hereditaria (ORPHA:241, very frequent)
- ABCC9 (ATP binding cassette subfamily C member 9): intellectual disability and myopathy syndrome (OMIM:619719, 2/6)
- BLM (BLM RecQ like helicase): Bloom syndrome (OMIM:210900, 1/1)
- CRIPT (CXXC repeat containing interactor of PDZ3 domain): Rothmund-Thomson syndrome type 3 (OMIM:615789, 1/2)
- EBP (EBP cholestenol delta-isomerase): MEND syndrome (ORPHA:401973, frequent); MEND syndrome (OMIM:300960, 1/1)
- FERMT1 (FERM domain containing kindlin 1): Kindler syndrome (OMIM:173650)
- KRT14 (keratin 14): Epidermolysis bullosa simplex with mottled pigmentation (ORPHA:79397, frequent); Autosomal dominant generalized epidermolysis bullosa simplex, intermediate form (ORPHA:79399, frequent)
- KRT5 (keratin 5): Epidermolysis bullosa simplex with mottled pigmentation (ORPHA:79397, frequent); Autosomal dominant generalized epidermolysis bullosa simplex, intermediate form (ORPHA:79399, frequent)
- UBE2A (ubiquitin conjugating enzyme E2 A): intellectual developmental disorder, X-linked, syndromic, Nascimento type (OMIM:300860, 2/5)

Phenotype: Spotty hypopigmentation
Identifier: HP:0005590
Synonyms: Patchy depigmentation; Patchy hypopigmentation; Spotty decreased pigmentation
Parent terms: is a Hypopigmented skin patches
